hydrolase activity, acting on glycosyl bonds
Nakaseomyces glabratus CBS 138, Gene Ontology annotations

Catalysis of the hydrolysis of any glycosyl bond.

Identifier: GO:0016798
Synonyms: glycosidase activity
Parent terms: is a hydrolase activity
Child terms with annotated genes: hydrolase activity, hydrolyzing O-glycosyl compounds (24); hydrolase activity, hydrolyzing N-glycosyl compounds (3)
Aspect: molecular function
Evidence codes: IEA electronic annotation

Genes annotated directly (2):
- UTR2 (chitin transglycosylase UTR2): enables, IEA
- CRH1 (transglycosylase): enables, IEA

Further genes annotated to more specific terms (25):
CAGL0M04565g, CAGL0L09493g, CAGL0A02904g, CAGL0F00979g, CAGL0M08756g, CAGL0F01771g, DCW1, CAGL0E05148g, CAGL0F02585g, MP65, NTH1, CAGL0M05049g, CAGL0L10582g, CAGL0I00484g, CAGL0M03377g, CAGL0G07084g, CAGL0H00682g, ROT2, CAGL0G09515g, ATH1, CAGL0H10120g, SCW4, CAGL0G00220g, CTS1, CAGL0J08910g
